tricarboxylic acid cycle
Rattus norvegicus, Gene Ontology annotations

A nearly universal metabolic pathway in which the acetyl group of acetyl coenzyme A is effectively oxidized to two CO2 and four pairs of electrons are transferred to coenzymes. The acetyl group combines with oxaloacetate to form citrate, which undergoes successive transformations to isocitrate, 2-oxoglutarate, succinyl-CoA, succinate, fumarate, malate, and oxaloacetate again, thus completing the cycle. In eukaryotes the tricarboxylic acid is confined to the mitochondria. See also glyoxylate cycle.

Identifier: GO:0006099
Synonyms: citric acid cycle; Krebs cycle; oxidative TCA cycle; TCA cycle
Parent terms: is a primary metabolic process; part of aerobic respiration
Child terms with annotated genes: 2-oxoglutarate decarboxylation to succinyl-CoA (3)
Aspect: biological process
Evidence codes: IBA biological aspect of ancestor; IDA direct assay; IEA electronic annotation; ISO sequence orthology; ISS sequence or structural similarity; NAS non-traceable author statement; TAS traceable author statement

Genes annotated directly (21):
- 4933405O20Rikl (RIKEN cDNA 4933405O20 gene like): involved in, IEA; IBA
- Aco2 (aconitase 2): acts upstream of or within, ISO | involved in, IEA; IBA; ISO
- Col6a1 (collagen type VI alpha 1 chain): acts upstream of or within, ISO
- Cs (citrate synthase): involved in, IEA; IBA
- Dlat (dihydrolipoamide S-acetyltransferase): involved in, ISS
- Dld (dihydrolipoamide dehydrogenase): involved in, ISO
- Dlst (dihydrolipoamide S-succinyltransferase): involved in, IEA; ISS; IBA; ISO
- Idh3g (isocitrate dehydrogenase (NAD(+)) 3 non-catalytic subunit gamma): involved in, TAS PMID:8240232; IEA; IBA; ISO
- Kgd4 (alpha-ketoglutarate dehydrogenase subunit 4): involved in, ISO
- L2hgdh (L-2-hydroxyglutarate dehydrogenase): involved in, IEA; ISO
- Ndp (norrin cystine knot growth factor NDP): acts upstream of or within, ISO
- Nit2 (nitrilase family, member 2): acts upstream of, ISO
- Ogdh (oxoglutarate dehydrogenase): involved in, IBA; IEA; ISO
- Ogdhl (oxoglutarate dehydrogenase L): involved in, IDA PMID:18783430; IBA
- Sdha (succinate dehydrogenase complex flavoprotein subunit A): involved in, NAS PMID:30030361; IEA; ISO
- Sdhb (succinate dehydrogenase complex iron sulfur subunit B): involved in, NAS PMID:30030361; IEA; ISO
- Sdhc (succinate dehydrogenase complex subunit C): involved in, NAS PMID:30030361; IEA; ISO
- Sdhd (succinate dehydrogenase complex subunit D): involved in, NAS PMID:30030361; IBA; IEA; ISO
- Sucla2 (succinate-CoA ligase ADP-forming subunit beta): involved in, IDA PMID:17403370; IEA; ISO
- Suclg1 (succinate-CoA ligase GDP/ADP-forming subunit alpha): involved in, IDA PMID:17403370; IBA; IEA; ISO
- Suclg2 (succinate-CoA ligase GDP-forming subunit beta): involved in, IDA PMID:17403370; IEA; IBA

Genes annotated directly: involved in, IBA (4):
- Idh1 (isocitrate dehydrogenase (NADP(+)) 1)
- Idh2 (isocitrate dehydrogenase (NADP(+)) 2)
- Mdh1 (malate dehydrogenase 1)
- Sdhaf2 (succinate dehydrogenase complex assembly factor 2)

Genes annotated directly: involved in, IEA; IBA; ISO (4):
Fh, Idh3a, Idh3b, Mdh2

Complexes and other annotated entities (1):
- Mitochondrial respiratory chain complex II: involved in, NAS PMID:30030361
